# FAM111A-DT

Organism: Homo sapiens
Source: Enrichr library lncHUB lncRNA Co-Expression
Set type: genes whose expression correlates most with the named gene across public RNA-seq samples
Resource: https://amp.pharm.mssm.edu/lnchub/

Genes (100):
ABCC4, ALDH1A3, ANO7, APLP2, ARG2, ARHGAP6, ARHGEF38, ARMCX2, ARMCX3, BMAL1, CAMKK2, CCNG2, CCNI, CDC50B, CERS4, CHRNA2, CPNE4, CREB3L4, CRYGN, DAPK2, DCSTAMP, DHRS7, DMXL1, DOCK9, DTX4,
ELOVL7, ENDOD1, ERGIC1, EXOC6, FAAH, FAM111A, FAM174B, FOLH1, FOXA1, GABRB2, GALNT7, GLB1L2, HOXB13, KIAA0319L, KIAA1217, KLK3, KLK4, MCCC2, MEAF6, MESP1, NEDD4L, NIPAL3, NKX3-1, NOD1, NPC2,
NPNT, OR51E2, PDE5A, PDLIM5, PLA2G12A, PLPP6, PNPLA7, POTEG, POTEH, POTEM, RAB27A, RASEF, RCAN3, RDH11, RNF41, RWDD2A, SCARB2, SEC22C, SGMS1, SLC17A5, SLC27A6, SLC30A4, SLC39A10, SLC45A3, SNX1,
SORD, SPDEF, STEAP1, STEAP2, SVIP, TCERG1L, TIGD6, TMCO4, TMEFF2, TMEM192, TMEM87A, TMPRSS2, TRIM36, TRIM68, TRPM4, TRPM8, TRPV6, TSPAN1, TSTD1, TTC12, YIPF1, ZBTB42, ZNF350, ZNF613, ZNF615
